Compound: GANCICLOVIR
Species: Homo sapiens
Database: DGIdb

Targets (8):
- GRM5 (glutamate metabotropic receptor 5): NCI
- IFNG (interferon gamma): NCI
- ERBB2 (erb-b2 receptor tyrosine kinase 2): NCI
- ELK1 (ETS transcription factor ELK1): NCI
- APOE (apolipoprotein E): NCI
- SST (somatostatin): NCI
- GRM1 (glutamate metabotropic receptor 1): NCI
- ABCC4 (ATP binding cassette subfamily C member 4 (PEL blood group)): NCI
